Organism: Rattus norvegicus
Source: Rat Genome Database disease ontology annotations
Evidence codes: ISO sequence orthology

Genes annotated directly (3):
- Il1rl1 (interleukin 1 receptor-like 1): ISO PMID:22329990
- Il33 (interleukin 33): ISO PMID:22329990
- Tff2 (trefoil factor 2): ISO PMID:22329990

Disease: Hookworm Infections
Infection of humans or animals with hookworms other than those caused by the genus Ancylostoma or Necator, for which the specific terms ANCYLOSTOMIASIS and NECATORIASIS are available.
Identifier: DOID:9006535
Synonyms: Bunostomiases; Bunostomiasis; Hookworm Infection
Parent terms: is a Strongylida Infections
